Disease: histiocytosis-lymphadenopathy plus syndrome
Species: Rattus norvegicus
Database: Rat Genome Database disease ontology annotations
Description: A syndrome characterized by histiocytosis, hyperpigmentation, hypertrichosis, hepatosplenomegaly, heart anomalies, hearing loss, hypogonadism, and reduced height that has material basis in homozygous or compound heterozygous mutation in SLC29A3 on 10q22.1. This syndrome comprises features from 4 histiocytic disorders that were previously considered distinct: Faisalabad histiocytosis, sinus histiocytosis with massive lymphadenopathy, H syndrome, and pigmented hypertrichosis with insulin-dependent diabetes mellitus syndrome.
Identifier: DOID:0111278
Synonyms: Asrar Facharzt Haque Syndrome; Faisalabad histiocytosis; familial Rosai-Dorfman disease; histiocytosis and lymphadenopathy with or without cutaneous, cardiac, and/or endocrine features, joint contractures, and/or deafness; Histiocytosis with Joint Contractures and Sensorineural Deafness; HJCD
Parent terms: is a autosomal recessive disease; is a sensorineural hearing loss; is a syndrome; is a Sinus Histiocytosis; is a Contracture; is a Hoarseness
Evidence codes: ISO sequence orthology

Genes annotated directly (1):
- Slc29a3 (solute carrier family 29 member 3): ISO from OMIM; ISO from ClinVar PMID:16199547; ISO from CTD PMID:20140240
